Gene list: TERGURIDE
Species: Homo sapiens
Database: Harmonizome dataset DGIdb Drug Targets 2026
Link: https://dgidb.org/results?searchType=drug&searchTerms=TERGURIDE
Set type: drug
Association: protein-drug associations by data aggregation and curation
Measurement: association by data aggregation

Genes (13):
- HTR2B (5-hydroxytryptamine receptor 2B)
- DRD4 (dopamine receptor D4)
- ADRA2B (adrenoceptor alpha 2B)
- HTR1D (5-hydroxytryptamine receptor 1D)
- HTR1B (5-hydroxytryptamine receptor 1B)
- HTR2A (5-hydroxytryptamine receptor 2A)
- DRD3 (dopamine receptor D3)
- ADRA2A (adrenoceptor alpha 2A)
- ADRA2C (adrenoceptor alpha 2C)
- ADRA1A (adrenoceptor alpha 1A)
- HTR2C (5-hydroxytryptamine receptor 2C)
- HTR1A (5-hydroxytryptamine receptor 1A)
- DRD2 (dopamine receptor D2)
